# Secreted in male reproductive system

Organism: Homo sapiens
Source: Human Protein Atlas

Genes (123):
ACR, ACRBP, ACRV1, BPIFA3, BSPH1, C18orf54, CATSPERG, CES5A, CLPSL1, CLPSL2, CPA5, CRISP1, CRISP2, CST11, CST8, CST9L, CSTL1, DEFB104A, DEFB104B, DEFB105A, DEFB105B, DEFB106A, DEFB106B, DEFB107A, DEFB107B,
DEFB108B, DEFB109B, DEFB110, DEFB113, DEFB114, DEFB115, DEFB116, DEFB118, DEFB119, DEFB121, DEFB125, DEFB126, DEFB127, DEFB128, DEFB129, DEFB130A, DEFB130B, DEFB131B, DEFB132, DEFB134, DEFB135, DEFB136, DHH, DKKL1, EDDM13,
EDDM3A, EDDM3B, ELSPBP1, EPPIN, EPPIN-WFDC6, EQTN, FAM24A, FNDC7, GLIPR1L1, GPX5, GPX6, IZUMO4, KLK2, KLK3, KLK4, LCN10, LCN12, LCN6, LCN8, LCN9, LIPI, LRCOL1, LY6K, LYZL1, LYZL2,
LYZL4, LYZL6, MSMB, NPFF, NPIPB7, OOSP2, OVCH2, PATE1, PATE2, PATE3, PATE4, PRSS37, PRSS38, PRSS54, PRSS58, RNASE11, RNASE12, RNASE13, RNASE9, SEMG1, SEMG2, SIRPD, SOFU1, SPACA3, SPACA5,
SPACA5B, SPACA7, SPAG11A, SPAG11B, SPATA20, SPESP1, SPINK13, SPINT3, SPINT4, TEX101, TMEFF2, TULP2, VWA5B1, WFDC10A, WFDC10B, WFDC11, WFDC13, WFDC3, WFDC6, WFDC8, WFDC9, ZPBP, ZPBP2
